# SIX4 (SIX homeobox 4)

Organism: Homo sapiens
Source: ChEA3 tissue library, all tissues
Content: genes co-expressed with the factor in samples of this tissue

Co-expressed genes (300):
SIX1 MEOX2 CDC50B HOXD10 SPRY4 RASL11B YES1 TEAD1 FHIP1A JPH1 AC018641.7 ECT2 PAWR JPT2 ADGRA3 TJP1 RP1 TGFB2 IPO7 G3BP1 SOSTDC1 FZD7 ICMT ESRP1 USP13
CACNG6 KIAA1217 QSER1 KLHDC7A CSE1L CDS1 IGF2BP3 CDHR3 FXR1 DNAH5 ECT2L WIF1 USP44 DNAH9 IPO5 TRIM71 C1orf87 PTPN14 KIF23 KTN1 SNTN GPX8 DEPDC1 DNAH3 DNAH12
LOC102723475 YAP1 SLC38A2 NEB SINHCAF SAXO2 FAM216B CXCL17 WNT9A WWC2 CDC6 CFAP43 SLC16A1 VCL PLEKHS1 MYBPC1 LRRC46 LRP6 DNAAF1 AMPD1 TXLNB DESI2 PHKA1 ZNF121 DTHD1
APOBEC4 AMOTL1 PAICS KLHL41 SPATA18 ODAD2 NUCKS1 TERF1 PHC1 HSP90AB1 USO1 RP11-766F14.2 MYPN C11orf16 DOCK1 CACNA1S CCDC17 HMGA2 NXN TRDN PRKCI PMAIP1 ARHGAP29 GPC4 MYOZ1
GJC1 MYF6 CIMIP1 ABHD12B TNNT1 SAV1 C13orf42 TGIF1 RYR1 ALCAM CASQ1 HSPD1 HOXC11 UBXN10 MDN1 EI24 DCDC2B XPO1 NET1 SYDE2 FRAS1 LDLRAD1 PACSIN3 GNPNAT1 HOXC10
RRAS2 PRICKLE1 CFAP157 PPP1R3A CIBAR2 L1TD1 MYOT GAS2L2 SEPHS1 WFDC2 PYGM CLXN XIRP2 TARS1 OSBPL10 BAIAP2L1 SETD7 SCN4A GULP1 LIN28A ATP2A1 MS4A8 RSPH1 DKK2 NAA50
SYPL2 CA3 VGLL2 NUP155 ZFP42 NWD1 CFAP100 CCDC190 ADSS1 AC009336.19 PIP5K1A TPM2 SHROOM3 ANLN NT5C1A HEATR1 PPP1R3C HHLA1 MTHFD2 SLN WDR38 GRHL2 SEPTIN10 UBE3C UGP2
KIF20B POU4F2 VWA3B WFDC6 TACC2 TEKT1 RP11-467J12.4 CYP2F1 SCGB1A1 GPR176 CCDC78 SCN4B CFAP45 NPM1 TMEM38A DSG2 LARP4 ARL5B FZD6 AP1M2 BRIP1 C10orf71 TMTC2 GINS1 TNNT3
GTF3C4 PRKAA2 NUFIP2 SMTNL2 UTP20 MAP3K19 HELLS MYL1 USP53 PIK3C2A XRCC5 MYBPC2 KPNA4 TEAD4 PDLIM3 ETF1 RAB36 CIMIP2B LRRC23 DRC3 ODAD1 AC013461.1 CFAP65 PRKDC PPP1CC
LRRC71 DNAI2 CD24 MYH2 SLC38A1 SHC1 ARHGAP11A CELSR1 AGL MYADML2 CNMD CR392000.1 PPDPFL POLR3G KIF20A FOXJ1 HDLBP MYO5C UBFD1 SDC4 NUP205 BUB1B GTPBP4 IARS1 RAI14
PODXL CNGA4 PLEKHG7 CD164L2 FZD1 NANOG SVIL MYLK2 TPPP3 CFAP70 TNNI2 MYOF NUP43 NR2F2 PNMA5 HOXD9 TNNC2 DNAH2 ATP2A2 SMTNL1 TEAD2 RAD23B TUBA4B EPHA2 ENAH
SPAG17 TMOD4 KIF14 EIF4B NOLC1 CFAP57 ANKRD23 DNMT3B LRATD2 DDIAS RPL3L SPAG6 FGF2 ANOS1 GART TPX2 EZR CYP4B1 ERICH3 CAVIN4 BMS1 ITGA2 TSPAN1 CSNK2A1 KCNJ12
